# GATA2 (GATA binding protein 2) (part 4 of 7)

Organism: Homo sapiens
Source: UniBind robust binding sites
Method: ChIP-seq peaks with a well-placed motif match, within 1000 bases of a transcription start site; from most of the collection's experiments

Genes with a site, most supported first, continued:
PDCL, FXNP2, ENSG00000232630, GLE1, MIGA2, PTPA, ENSG00000179082, FNBP1, QRFP, CACFD1, PPP1R26-AS1, ENSG00000224662, AL807752.2, ARSF, LINC01203, TCEANC, ENSG00000289472, MIR4666B, ENSG00000229331, DDX3X, GPR34, CHST7, WDR13, MIR6895, MTMR8,
BMI1P1, ZMYM3, NONO, ENSG00000277577, ENSG00000291306, ABCB7, ENSG00000229693, DIAPH2-AS1, NOX1, DRP2, RPL36A, RPL36A-HNRNPH2, TCEAL8, TMEM31, CLDN2, DNAAF6, NXT2, AMMECR1, SERTM2, RNA5SP512, LINC01285, KIAA1210, RPL39, LAMP2, AL359851.1,
LOC100420320, AIFM1, AL139234.1, RAB33A, ENSG00000290740, GPC3-AS1, GPR101, AFF2, AC002368.1, EOLA1, ENSG00000241489, ZNF185, ENSG00000224069, AC010737.1, KDM5D, KDM5D-DT, MTCO1P12, ENSG00000217801, AL645608.8, DVL1, SSU72, SSU72-AS1, CDK11B, FO704657.1, GFOD3P,
RPL22, ESPN, RPL7P7, ENO1-AS1, SLC25A33, PIK3CD-AS2, ENSG00000280113, CTNNBIP1, PGAM1P11, PEX14, ENSG00000238199, NPPB, AC254633.1, PDPN, EFHD2, LOC124903852, ENSG00000235084, ENSG00000237301, AL355994.3, BX284668.6, ENSG00000290122, LINC01654, LINC01757, RPS15AP6, EIF4G3,
ENSG00000236073, ENSG00000236216, ENSG00000231978, ENSG00000285794, ASAP3, ENSG00000232298, MIR4425, ENSG00000284657, AL031280.1, ENSG00000252190, LOC124900433, TRIM63, ENSG00000289452, NUDC, STX12, SCARNA1, PHACTR4, TRNAU1AP, ENSG00000231251, RNU6-40P, ENSG00000284543, TINAGL1, COL16A1, KHDRBS1, KPNA6,
LCK, HDAC1, ZMYM4-AS1, NCDN, KIAA0319L, AGO1, MTF1, RNU6-584P, UTP11, MACF1, AL035404.2, ENSG00000213172, GTF2F2P2, NFYC, ENSG00000215893, GUCA2A, MIR6079, RNF220, PLK3, HECTD3, PRDX1, TMEM69, KLHL27, CYP4Z1, AL356289.1,
AL391844.1, RNF11, LINC01562, RNA5SP48, TXNDC12, BTF3L4, RPL9P12, TUT4, ENSG00000233664, ZYG11B, AC099677.4, ENSG00000230953, SCP2, MAGOH, MAGOH-DT, SSBP3, FAM151A, ENSG00000237453, MIR4422, LINC01753, ENSG00000228121, MIR3116-1, MIR3116-2, KANK4, AL162400.3,
JAK1, ENSG00000288804, AL592161.1, GNG12-AS1, LINC01707, AL117353.1, MIR186, ZRANB2, GDI2P2, LRRIQ3, FPGT, FPGT-TNNI3K, ENSG00000224493, SNORD45C, MSH4, ST6GALNAC5, ENSG00000287647, AC098657.2, RPL10AP4, LOC124904808, ENSG00000284882, ZNHIT6, SH3GLB1, LOC100421468, LOC100421465,
PKN2-AS1, AC099063.1, LRRC8C, LRRC8C-DT, ENSG00000271949, LRRC8D, ENSG00000272931, LPCAT2BP, PRKAR1AP1, RPAP2, GLMN, H3P3, EVI5, DIPK1A, RN7SKP123, SLC44A3, AC092802.2, AC104453.1, LINC01776, AGL, AC099670.3, ENSG00000224685, AC093157.2, ENSG00000230932, ATXN7L2,
STRIP1, LOC105378895, CYMP-AS1, KCNA10, LINC02884, WNT2B, RSBN1, AL137856.1, HIPK1, HIPK1-AS1, LOC124904669, ATP1A1, ENSG00000177173, TTF2, MIR942, WDR3, GDAP2, HSD3BP2, RNVU1-4, RNVU1-14, AC245014.3, AC245014.1, RNVU1-6, ENSG00000233396, AC239799.2,
ENSG00000287978, NBPF12, RNVU1-8, ENSG00000235988, RNVU1-2, MIR6077, PDE4DIP, BOLA1, ANP32E, CTSK, SETDB1, ENSG00000163156, SNX27, MRPL9, OAZ3, SPRR2G, ENSG00000238279, SLC27A3, UBAP2L, RNU7-57P, ENSG00000289103, GBA1, RNU6-1297P, ARHGEF2, LAMTOR2,
SLC25A44, TMEM79, SMG5, MIR9-1, NAXE, SH2D2A, ENSG00000286073, OR6P1, ENSG00000196266, PIGM, SLAMF6, CD48, KLHDC9, RPL21P27, AL358115.1, MIR3658, ENSG00000203307, RPS17P6, POU2F1, ENSG00000227776, SLC19A2, Z99572.1, SELE, SCYL3, GORAB,
ENSG00000236741, TNFSF18, SLC9C2, RABGAP1L-DT, CACYBP, AL590723.1, ABL2, LOC124900432, ENSG00000225711, ENSG00000229407, TOR1AIP1, AL353708.3, OVAAL, GLUL, LAMC2, LOC100420254, ENSG00000289581, COLGALT2, GS1-279B7.1, HMCN1, PDC-AS1, LINC01036, RPS3AP9, AL691515.2, BRINP3-DT,
RN7SKP126, RO60, MIR1278, NR5A2, MROH3P, UBE2T, RNU6-89P, MGAT4EP, RABIF, KLHL12, LAX1, SNRPE, RBBP5, DSTYK, NUCKS1, IKBKE, YOD1, CR2, CD46, HSD11B1, AL034351.3, KCNH1, ENSG00000234233, RCOR3, TRAF5,
AL606468.1, PACC1, PROX1-AS1, ENSG00000223869, LINC00210, ENSG00000228536, ENSG00000286231, ENSG00000229399, FAM177B, LOC101927164, MIR4742, PYCR2, ENSG00000255835, RPS3AP7, AL670729.2, LOC124904546, C1orf198, TRIM67, ENSG00000287450, MAP10, LINC01354, AL160408.3, LINC01348, ENSG00000229291, ERO1B,
MIR4428, GREM2, KMO, SDCCAG8, AKT3, ENSG00000289439, RNU6-947P, SMYD3-AS1, GCSAML, LOC102724446, ZMYND11, ENSG00000234556, LOC124902537, LINC02669, ENSG00000233117, LOC124902542, FRMD4A, DCLRE1C, OLAH, AL590378.1, AL158211.3, PIP4K2A, AL157385.2, HIRAP1, HSPA8P3,
ACBD5, ENSG00000237936, ENSG00000288874, LOC105376479, ZEB1, ENSG00000237797, ENSG00000289412, ENSG00000233387, GJD4, TLK2P2, BMS1, LINC01264, CSGALNACT2, CSGALNACT2-DT, ZNF485, CAP1P2, ENSG00000237389, ZNF32-AS1, ENSG00000226790, ENSG00000237590, ENSG00000289636, FRMPD2, AC060234.1, A1CF, AC036101.1,
ENSG00000233805, PCDH15, IPMK, RN7SKP196, ANK3, ADO, NRBF2, LINC02671, MYPN, HNRNPH3, ENSG00000213025, TACR2, ENSG00000232734, NEUROG3, LOC101929021, ENSG00000230526, ENSG00000289592, MICU1, DNAJC9, DNAJC9-AS1, CFAP70, AC073389.1, AC022400.4, SEC24C, LOC124902453,
NDST2, ENSG00000224195, AL596247.1, ADK, AP3M1, ENSG00000226253, VDAC2, ENSG00000279814, RNU6-673P, ENSG00000225652, AL391421.1, ENSG00000283101, ENSG00000280134, RNU1-19P, MIR4678, LINC02653, ENSG00000289512, PPP1R3C, MARCHF5, KIF11, EXOC6, AL358613.2, CEP55, PLCE1, ALDH18A1,
MIR3157, OPALIN, ZFYVE27, R3HCC1L, ABCC2, AL133215.3, PSD, FBXL15, CYP17A1, BORCS7, ENSG00000270316, AL358790.1, LINC02624, LOC105378482, ENSG00000203497, GPAM, ENSG00000288938, AL513324.1, PRDX3, INPP5F, ATE1, FAM53B-AS1, MMP21, DHX32, AL589787.2,
ENSG00000223528, PTPRE, TCERG1L, AL162274.1, PWWP2B, AL161645.1, IFITM1, ENSG00000229671, MRGPRE, ZNF195, XNDC1CP, TRPC2, NUP98, PGAP2, ENSG00000230593, RPS29P20, OR55B1P, OR51E2, OR51C4P, OR51F2, OR51H1, OR51A7, ENSG00000290651, OR51B2, LOC100418885,
OR52D1, ENSG00000290653, RNA5SP329, ADM, LYVE1, ENSG00000255400, MIR6124, LOC124900312, PTH, FAR1, UEVLD, ENSG00000254966, BDNF, KIF18A, METTL15, AL035078.2, RCN1, EIF3M, PAMR1, AC090692.2, ENSG00000280321, IFTAP, ENSG00000255563, LINC01499, LINC02741,
RN7SKP287, AC018716.2, CRY2, ENSG00000243802, OR4X2, OR10AG1, OR5M6P, RTN4RL2, ZDHHC5, OR5B15P, OR10V1, STX3, MRPL16, MS4A4E, MS4A15, LRRC10B, MIR4488, MYRF, LINC02733, SNORA57, CSKMT, ENSG00000255432, C11orf98, SLC22A24, RNU6-1306P,
LINC02724, SPDYC, AP001266.1, CFL1, YIF1A, LOC124900311, RBM4B, RPS6KB2, PTPRCAP, ENSG00000227834, ENSG00000239559, CPT1A, ENSG00000255539, MIR3165, PHOX2A, ENSG00000238048, PDE2A, MIR4692, ATG16L2, ENSG00000285693, RELT, ENSG00000256148, C2CD3, ENSG00000278879, SPCS2,
XRRA1, NEU3, AP001972.1, DGAT2, DGAT2-DT, THAP12, GVQW3, CAPN5, DDIAS, C1DP5, TMEM126B, RNU6-560P, AP003059.2, TMEM135, LOC101929174, ENSG00000279697, TUBAP2, LINC02756, TAF1D, BKGD, ENSG00000284057, ENSG00000280167, JRKL, LINC02737, RNA5SP347,
AP000942.2, MTCO2P15, CASP5, MSANTD4, SLC35F2, ACAT1, NPAT, POGLUT3, ENSG00000270423, RDX, FDX1, ARHGAP20, LAYN, LINC02762, AP003100.1, HTR3B, LOC101928940, APOC3, BACE1-AS, FXYD6-AS1, RPL5P30, COX7CP3, RNF26, POU2F3-AS1, SORL1,
SNORD14E, SNORD14D, LOC124900305, GRAMD1B, OR6M2P, ENSG00000290781, OR8B6P, STT3A, ENSG00000149557, PUS3, AP000821.1, RPUSD4, SIRAL1, LINC02098, ENSG00000289398, ARHGAP32, APLP2, ENSG00000274197, ST14, AP002856.2, VPS26B, NCAPD3, GLB1L3, ENSG00000256948, CCDC77,
ENSG00000256769, TSPAN9-IT1, ENSG00000236908, ENSG00000255973, ENSG00000256913, MRPL51, LPAR5, ING4, AC125494.1, LRRC23, RPL13P5, CLSTN3, CD163L1, NECAP1, ENSG00000279865, RIMKLB, CLECL1P, CLEC2B, CLEC1B, TMEM52B, KLRC4, ENSG00000255819, EMP1, SLCO1B3, SLCO1A2,
ENSG00000115934, ENSG00000256482, ENSG00000279173, SSPN-AS1, PPFIBP1, AC009511.1, PTHLH, FAR2, AC012150.1, AC012150.2, AC009318.2, IPO8, DDX11, DDX11-AS1, LINC02387, ENSG00000257094, BICD1, YARS2, AC087588.3, RNA5SP359, ENSG00000260943, ENSG00000257228, LINC02400, PRICKLE1, AC009248.3,
AC025031.4, LOC124902923, AC008083.4, ENSG00000257848, CCNT1, RHEBL1, TUBA1C, TMBIM6, TMPRSS12, RN7SL519P, TMT1A, ENSG00000289695, SMAGP, ATG101, KRT89P, ENSG00000241146, CSAD, ZNF740, AAAS, ATF7, ATF7-NPFF, HOXC12, ENSG00000274817, ENSG00000277129, HOXC9,
HOXC-AS1, HOXC6, MIR3198-2, ENSG00000290754, RNF41, PAN2, RBMS2, R3HDM2, ARHGAP9, DDIT3, LOC128125814, OS9, ENSG00000257146, ENSG00000257865, LOC124903101, XPOT, AC135895.1, IFNG-AS1, NUP107, LOC100507250, SLC35E3, FRS2, MYRFL, AC078922.1, ENSG00000279530,
RNU4-65P, ZFC3H1, THAP2, KRR1, ZDHHC17, AC079030.1, PPFIA2-AS2, NTS, ENSG00000258128, ZC3H11D, DUSP6, BTG1, ENSG00000245904, LOC105369908, CEP83-DT, MIR7844, PGAM1P5, CCDC38, HAL, ENSG00000257878, ENSG00000289949, MIR4495, GAS2L3, UTP20, RFX4,
AC079385.2, RIC8B, ENSG00000257545, TMEM263, MTERF2, ASCL4, SELPLG, ACACB, UBE3B, AC073575.2, PTPN11, AC078880.2, RPLP0, AC004263.1, RNU4-1, UNC119B, SETD1B, LINC01089, HPD, AC068790.9, NCOR2, ENSG00000279071, ENSG00000278973, ENSG00000280444, AC122688.2,
ENSG00000249345, AC079949.1, RNA5SP378, EP400P1, LRCOL1, CHFR, ENSG00000236617, AL137001.1, ENSG00000238132, SGCG, LOC124903135, MTIF3, AL354674.1, UBE2L5, MEDAG, ENSG00000231894, FRY, LOC124903256, KBTBD6, KBTBD6-DT, DGKH, FAM216B, ENSG00000271216, CCDC122, LACC1,
ENSG00000226519, SLC25A30, ENSG00000251015, ENSG00000237876, CBY2, ENSG00000235366, SIAH3, AL161421.1, ENSG00000176124, AL158195.1, RNA5SP28, ENSG00000233672, RNASEH2B, UTP14C, ENSG00000288765, ENSG00000280580, AL139230.1, LMO7, LOC124903185, EDNRB, AL139002.1, RNA5SP33, AL137781.1, ENSG00000231222, SLITRK1,
MOB1AP1, AL445242.1, RNU6-75P, MBNL2, IPO5, FARP1, UBAC2, UBAC2-AS1, CFL1P8, ENSG00000270632, GGACT, AL354741.1, ENSG00000236053, AL355974.1, ANKRD10, ENSG00000290808, AL356740.3, AL442125.1, PIP4P1, PNP, RPS26P9, ENSG00000258963, TMEM253, HNRNPC, SUPT16H,
LOC107984643, AC243972.1, TRAV21, TRDD3, TRAJ50, TRAJ51, TRAJ9, TRAJ8, TRAJ5, TRAJ4, TRAJ3, ENSG00000237054, HAUS4, MIR4707, ENSG00000258457, ENSG00000273618, AL135999.3, IRF9, NFATC4, HECTD1, NUBPL, ENSG00000257155, AL352984.1, RNU6-7, AL161665.2,
AL136298.1, ENSG00000258493, PPP2R3C, PRORP, ENSG00000258790, TRAPPC6B, MIA2, LOC105370460, LRFN5, ENSG00000258487, ENSG00000258998, FANCM, ENSG00000257900, LRR1, RPS29, RPL36AL, MGAT2, KLHDC1, ARF6, SAV1, ENSG00000289866, ERO1A, AL365295.2, SOCS4, WDHD1,
ACTR10, LINC00216, TIMM9, KIAA0586, GPR135, L3HYPDH, AL049871.1, ENSG00000271511, PLEKHG3, CHURC1-FNTB, CHURC1, ENSG00000258629, AL157997.1, PALS1, AL135978.2, PIGH, ZFYVE26, ACTN1-DT, ENSG00000242293, PLEKHD1, AL157996.2, CCDC177, AL133445.3, SMOC1, LOC646548,
SIPA1L1, ALDH6A1, TGFB3, GPATCH2L, LINC01629, ENSG00000259106, ENSG00000258915, ENSG00000242163, LOC100421611, RNU4-92P, TTC8, FOXN3, FOXN3-AS2, RPS6KA5, DGLUCY, AL132642.1, CLMN, BDKRB1, AL162151.1, BCL11B, SLC25A47, ENSG00000289278, MIR377, AL359682.1, MOK,
ZNF839, ENSG00000213159, IGHV4-34, IGHV7-81, SNRPN, MIR4715, ARHGAP11A, ENSG00000262728, ARHGAP11A-SCG5, SCG5, AC123768.5, EMC7, PGBD4, KATNBL1, ENSG00000261635, AC022929.1, ENSG00000259288, ENSG00000279409, PHGR1, RPUSD2, KNL1, VPS18, LOC105370791, TTBK2, ENSG00000289277,
SPG11, SLC28A2-AS1, AC051619.11, ENSG00000235390, SNORA41B, SQOR, SHC4, COPS2, ENSG00000259467, ENSG00000259545, SLC27A2, ENSG00000259378, ARPP19, LINC03065, ENSG00000261265, ENSG00000199730, ENSG00000278513, ADAM10, SLTM, RNF111, ENSG00000288745, CCNB2, AC092757.3, RPS3AP6, AC092079.2,
ICE2, RORA-AS1, ENSG00000286457, LOC107984784, ENSG00000291227, AC087612.1, APH1B, CLPX, AC011939.3, SMAD6, MAP2K5, PIAS1, ENSG00000260657, ENSG00000273851, PAQR5, ENSG00000259191, MIR629, AC048383.1, SALRNA3, THAP10, LRRC49, NR2E3, ARIH1, ENSG00000261423, ADPGK,
AC090826.2, MIR6881, PRMT2IP, MAN2C1, ISL2, ENSG00000278991, TSPAN3, LOC105370906, ENSG00000259322, ENSG00000289561, RNU6-667P, MTHFS, AC015871.7, ST20, ZFAND6, C15orf40, ENSG00000288850, BTBD1, MIR4515, TM6SF1, AC024270.5, LOC124900361, MIR548AP, AEN, MIR9-3HG,
TICRR, RCCD1, ENSG00000258739, ENSG00000258741, MIR3175, ENSG00000289017, ENSG00000258476, RPL26P5, SCDAL, AC015722.1, AC118658.1, TARS3, ENSG00000278987, AL031722.1, MIR3677, SRRM2, PRSS30P, FLYWCH1, RNU1-22P, NAA60, ENSG00000280063, ENSG00000275515, AC026458.2, RBFOX1, AC005774.2,
RNU7-63P, NUBP1, ENSG00000289073, LITAF, GSPT1, ERCC4, MRTFB, LINC03107, PDXDC1, AC009152.3, GDE1, DNAH3, ABCA15P, UQCRC2, AC092119.2, ENSG00000260395, MOSMO, AC092119.3, AC099482.2, PRKCB, LCMT1, LCMT1-AS1, LCMT1-AS2, NPIPB8, ATXN2L,
AC145285.3, AC012645.2, ZNF747, ZNF764, ENSG00000261680, PHKG2, ZNF629, ZNF668, AC135050.4, PYCARD, PYCARD-AS1, ITGAM, MYLK3, AC096996.3, SIAH1, ZNF423, NCOA5LP, LOC100130602, NKD1, ENSG00000261047, ENSG00000279427, RPGRIP1L, LINC02140, LOC105371272, AC109462.3,
MIR3935, NUP93, ENSG00000288753, SNORA50A, LOC105371296, ENSG00000246898, PDP2, EXOC3L1, THAP11, DPEP2NB, AC020978.3, RNU6-1262P, ENSG00000279693, SNTB2, ENSG00000221514, ENSG00000279123, LOC102723786, ENSG00000261348, ZFHX3-AS1, ZFHX3, AC009120.4, AC099508.1, AC009054.1, KARS1, ENSG00000166848,
WWOX, AC046158.2, AC092130.1, ENSG00000260643, GAN, ENSG00000197943, ZDHHC7, AC018695.9, FBXO31, AC126696.1, SLC7A5-AS1, AC134312.6, CDT1, ANKRD11-AS2, GEMIN4, LOC101927727, INPP5K, PITPNA-AS1, ENSG00000262445, SMG6, SPATA22, CTNS, SHPK, ENSG00000262304, MED11,
AC091153.4, ENO3, ZNF232, ZNF232-AS1, DERL2, MIS12, NLRP1, XAF1, SPICP3, BACC1, EIF4A1, ENSG00000264772, TP53, TMEM107, ENSG00000266824, LOC124903916, MAP2K4, RNU11-2P, FBXW10B, ENSG00000277108, SNORD49A, PEMT, AC020558.1, EPN2, ENSG00000225681,
ENSG00000233098, RPS16P8, POLDIP2, VMA12, ENSG00000258924, AC015917.2, UNC119, ENSG00000264066, MIR451B, MIR144, MIR4732, MIR451A, ENSG00000263709, CORO6, LOC124904117, AC127024.5, RPS17P3, NF1, SLFN5, SLFN13, GAS2L2, AC243773.2, LOC105371757, SNORA21, ENSG00000265428,
RPL19, GSDMB, ENSG00000279806, CCR7, KRTAP2-4, KRT13, NBR1, ENSG00000267002, ENSG00000267604, GRN, RN7SL258P, ENSG00000291175, WNT3, MIR5089, LRRC46, MRPL10, ATP5MC1, ZNF652, ZNF652-AS1, SPOP, AC027801.4, AC005921.2, ANKRD40, MTCO1P40, SMIM36,
VEZF1, ENSG00000279207, MPO, TSPOAP1, SEPTIN4, GDPD1, VMP1, PTRH2, ENSG00000267416, WFDC21P, SEPTIN7P12, TBX2, AC005746.2, ENSG00000267280, METTL2A, ENSG00000271919, PECAM1, MILR1, DDX5, AXIN2, AMZ2, AC064805.1, SAP30BP-AS1, GALK1, AC015802.3,
LOC105274304, ENSG00000279570, C1QTNF1, ENSG00000279259, PDE6G, FASN, LINC01970, HEXD, OGFOD3, AP000915.2, COLEC12, CLUL1, AC019183.1, AP005057.1, AP005262.2, RPL6P27, AP005202.1, ENSG00000279285, AP005131.1, AP005242.3, SNRPD1, AC007922.1, KCTD1, AC090206.1, ENSG00000266296,
RNF125, ENSG00000263917, RNF138, ENSG00000265008, ENSG00000215492, DTNA-AS1, ZNF24, AC090220.1, LOC101927879, LINC01901, SETBP1, SMAD2, RNA5SP456, DYM-AS1, CFAP53, CXXC1, SKA1, ELAC1, ENSG00000267699, ENSG00000267402, LOC105372126, ENSG00000267325, ATP8B1-AS1, ALPK2-AS1, MALT1,
AC090213.1, PMAIP1, RNF152, ENSG00000278902, ZNF236, ZNF236-DT, MBP, ENSG00000279397, PRSS57, ENSG00000267530, LOC101928450, ARHGAP45, RPS15, REEP6, PCSK4, AC092068.1, MIR7850, ENSG00000279452, ENSG00000266959, SIRT6, ANKRD24, SHD, CHAF1A, KDM4B, HSD11B1L,
DUS3L, RFX2-AS1, CRB3, C3, AC008760.2, PRAM1, ZNF558, MBD3L1, AC008734.2, SHFL, AC011461.1, SMARCA4, ACP5, ZNF563, ZNF442, WDR83OS, ENSG00000269590, DHPS, ENSG00000285589, GCDH, FARSA, CALR, IER2, ASF1B, ADGRL1-AS1,
CYP4F3, LOC105372295, SIN3B, HMGB3P29, AC010319.3, PGPEP1, SUGP1, MAU2, GATAD2A, ENSG00000259242, ZNF431, ENSG00000274503, LINC00662, LINC02987, AC020905.1, POP4, AC011518.1, ZNF507, AC008738.1, LOC124904695, ENSG00000269811, ENSG00000279971, DMKN, CLIP3, TBCB,
POLR2I, ENSG00000279504, ZNF585B, ZNF573, ENSG00000267422, ENSG00000267640, PSMD8, ECH1, IFNL4, SAMD4B, ACTMAP, RAB4B, TGFB1, SRRM5, ZNF428, ZNF234, ENSG00000289428, LOC93429, PPP5D1P, ENSG00000279161, MEIS3, EHD2, NOP53, DBP, NUCB1-AS1,
AC026803.1, DHDH, HRC, ALDH16A1, FCGRT, BCL2L12, IRF3, PRMT1, NR1H2, POLD1, ENSG00000142539, C19orf48P, SNORD88A, SNORD88B, KLKP1, SIGLEC8, ZNF649, ZNF83, LOC122539214, NLRP12, PRPF31, ENSG00000186152, KIR2DL3, KIR3DL2, ENSG00000267265,
DNAAF3, LOC124904795, TMEM86B, SBK2, ZNF865, EDDM13, ZNF304, AC005261.2, ZNF550, ZNF776, ENSG00000267858, LOC105373346, AC113607.1, LINC01250, ENSG00000229550, ENSG00000236008, ID2, RPL30P3, AC010969.1, ROCK2, LOC124900534, AC079148.1, LOC107985792, WDCP, DNAJC27,
DNAJC27-AS1, ASXL2, ENSG00000217643, ENSG00000231655, TRIM54, SNX17, ZNF513, NRBP1, BABAM2, RBKS, PPP1CB, WDR43, SNORD53B, AL121652.1, BIRC6-AS2, LTBP1, FEZ2, CYP1B1-AS1, RNU6-951P, ENSG00000227028, CRIPT, AC093732.2, KCNK12, STON1-GTF2A1L, AC009975.2,
RNU7-172P, ENSG00000289627, RPS27A, CLHC1, CCDC88A, ENSG00000271894, ENSG00000225226, RNU1-32P, AC010733.2, PELI1, AC012368.1, RPL11P1, SPRED2, ENSG00000230355, MIR3126, ENSG00000289463, ENSG00000289327, DGUOK, SLC4A5, ENSG00000228225, SUCLG1, ENSG00000289076, DUXAP1, VAMP5, ENSG00000287628,
IMMT, AC009309.1, MIR4435-1, ZNF892, ENSG00000289370, ENSG00000204685, ENSG00000235734, AFF3, CHST10, CNOT11, ROSSALIND, TSLIG2, ENSG00000272994, ENSG00000225328, GMCL1P2, SLC20A1, ENSG00000237753, IL1A, SLC35F5, DPP10-AS3, RPSAP23, ENSG00000270798, LIMS2, VMA22, IMP4,
ENSG00000226886, ENSG00000228098, MANEALP1, CXCR4, ENSG00000289974, ENSG00000224231, AC013265.1, MTND5P24, ENSG00000232606, ENSG00000287115, ENSG00000229143, MBD5, LINC01931, LOC105373682, LINC01818, AC012443.2, AC096589.1, CYTIP, AC013731.1, ENSG00000270893, LINC02478, PSMD14-DT, GCG, AC019197.1, TTC21B,
ENSG00000283657, KLHL41, PPIG, PHOSPHO2, CFAP210, LOC124900531, SLC25A12, LOC105373742, PDK1, ALDH7A1P2, CHN1, AC016751.1, ENSG00000226273, HNRNPA3, AC079305.3, MIR4444-1, IFT70B, AC009948.3, ENSG00000270289, ENSG00000237877, ENSG00000231739, MIR1245A, MIR1245B, AKAP19, GLS,
STAT1, AC067945.4, ENSG00000282836, PGAP1, ANKRD44, MOB4, C2orf69, LOC101927687, NDUFB3, HYCC2, CASP8, TMEM237, AC007279.2, ENSG00000240761, ABI2, PARD3B, CMKLR2, AC007879.1, AC007879.2, UNC80, AC093865.1, LINC01614, RNA5SP120, CXCR1, ENSG00000280323,
STK11IP, EPHA4, AC079834.2, FARSB, AP1S3, CUL3, DAW1, ENSG00000183514, TRIP12, FBXO36, ENSG00000235013, LINC00471, NMUR1, PTMA, ENSG00000289018, ENSG00000204121, LOC105373953, RAMP1, ASB1, AC016999.1, ENSG00000219159, ZCCHC3, NRSN2-AS1, SLC52A3, TGM3,
SNRPB, ENSG00000256566, ENSG00000241690, C20orf141, ADISSP, AP5S1, SMOX, AL121781.1, AL133396.2, ENSAP1, RNU2-56P, ENSG00000234862, LOC284788, ENSG00000230400, LOC124904963, APMAP, AL035661.2, ABHD12, AL121904.1, PDRG1, XKR7, DNMT3B, LOC124904890, TRPC4AP, ENSG00000279253,
CEP250, PHF20, SCAND1, AL035420.1, TGIF2, RBL1, AL136172.1, RPRD1B, LINC01370, AL133419.1, RNU6-1018P, R3HDML-AS1, TTPAL, ENSG00000283440, ENSG00000283142, LOC101929863, ENSG00000289172, ENSG00000233352, SYS1-DBNDD2, TP53TG5, WFDC10A, WFDC11, DNTTIP1, WFDC3, ACOT8,
ZSWIM3, SLC35H1, LOC124904917, ENSG00000237423, AL137078.2, AL035106.1, AL391097.3, ENSG00000235415, AL354984.2, ENSG00000176659, FNDC11, ENSG00000290226, RNU6-954P, AF127577.3, LOC105369292, ENSG00000287109, ADAMTS5, ENSG00000232687, AF124730.1, LINC00189, GRIK1, FBXW11P1, CFAP298-TCP10L, ENSG00000279690, LINC01690,
ENSG00000237945, DSCR9, ENSG00000237609, SH3BGR, B3GALT5, AF064860.1, DSCAM-AS1, BACE2, MIR3197, LOC124900472, UMODL1, AP001628.1, PICSAR, LINC01694, S100B, RPL31P62, ADA2, ENSG00000283583, ENSG00000271275, ENSG00000287146, DGCR6L, AC007663.3, SNAP29, PI4KA, LZTR1,
AC002470.1, THAP7, THAP7-AS1, IGLV7-46, ENSG00000232603, IGLV3-19, ENSG00000253590, ENSG00000211683, MYO18B, ENSG00000231933, ENSG00000278404, AL049536.1, ENSG00000289489, AL121885.1, ENSG00000227838, ZMAT5, UQCR10, AC004882.3, AC004832.5, GAL3ST1, ENSG00000230866, FBXO7, ENSG00000232073, ENSG00000238153, APOL1,
EIF3D, MFNG, GGA1, ENTHD1, EP300, MIR1281, ENSG00000184068, CENPM, POLDIP3, Z93241.1, RNU12, GRAMD4, ENSG00000288831, SSUH2, IL17RE, BRK1, DPH3, OXNAD1, TBC1D5, LOC105376975, ENSG00000214286, SATB1, RAB5A, SGO1, ENSG00000231304,
UBE2E1, ENSG00000231395, NGLY1, OXSM, ENSG00000287774, ENSG00000199927, LOC124906377, LOC101927995, KLHL25P1, KRT18P15, IGBP1P3, LINC01811, DLEC1, ENSG00000284669, AC009743.1, NKTR, TREX1, ENSG00000228350, ENSG00000285416, QRICH1, ENSG00000290315, C3orf62, USP4, RHOA, ENSG00000290318,
APEH, RNF123, MST1, LSMEM2, RNA5SP131, ENSG00000288988, PCBP4, GLYCTK, GLT8D1, AK3P7, TKT, ACTR8, LRTM1, WNT5A, ARF4, ENSG00000272146, DENND6A, DENND6A-DT, AC138057.1, FHIT, ENSG00000241101, MAGI1-AS1, MAGI1-IT1, AC114401.1, SUCLG2,
SUCLG2-DT, UBA3, AC104435.2, SHQ1, ENSG00000242960, ENSG00000288780, ENSG00000239614, STX19, RPS18P6, ENSG00000241815, ENSG00000176243, OR5H15, OR5K3, TMEM30CP, TBC1D23, NIT2, TOMM70, AC020651.2, ZPLD1, RNU1-43P, MIR548AB, ENSG00000239828, PLCXD2, AC117509.1, SLC35A5,
ENSG00000242308, CFAP44-AS1, ATP6V1A, NAA50, AC108693.2, MIR4796, ENSG00000242816, B4GALT4, ARHGAP31, ENSG00000288667, HGD, PARP14, SEC22A, ENSG00000250174, KALRN, ENSG00000244286, OSBPL11, SLC41A3-AS1, TPRA1, AL449214.1, GATA2, NUDT16, ENSG00000289118, ANAPC13, CEP63,
ENSG00000288700, PPP2R3A, MSL2, FAIM, MRPS22, LOC124909439, ENSG00000279147, SLC9A9, RPS17P10, RNA5SP144, LARP7P4, CPB1, COMMD2, P2RY13, MRPL42P6, AADAC, AC117394.2, ENSG00000289885, LINC02877, AC068985.1, MISO1, KCNAB1, ENSG00000227709, TIPARP, CCNL1,
MLF1, RFKP6, LXN, TRIM59, ARL14, LINC02067, MTND3P7, CYCSP56, RNU6-547P, NCEH1, AC108667.2, MMACHCP1, NLGN1, AC008180.2, TBL1XR1, RN7SKP52, AC007823.1, RPL29P34, NDUFB5, MRPL47, ENSG00000288698, ENSG00000233885, ENSG00000288576, VPS8, MAP3K13,
DNAJB11, EIF4A2, AC112907.3, LINC02043, ENSG00000223117, LINC02013, OSTN-AS1, ENSG00000233058, XXYLT1, APOD, PCYT1A, RN7SL738P, UBXN7, UBXN7-AS1, FBXO45, WDR53, NRROS, ENSG00000288990, MIR4797, ZNF141, ENSG00000248564, ENSG00000251535, AC079140.6, PCGF3-AS1, MAEA,
NSD2, MRFAP1, MRFAP1L2, ENSG00000245468, AFAP1-AS1, LINC02517, RNA5SP152, LOC100422639, C9orf78P2, ENSG00000251644, ENSG00000283219, LAP3, SMIM20, ENSG00000288940, LOC651644, ENSG00000248227, AC021860.1, TLR10, LIAS, RPL9, ENSG00000249019, N4BP2, ENSG00000205794, AC095057.2, GUF1,
AC096586.1, LOC124900886, SLC10A4, SCFD2-AS1, RNU6-310P, ENSG00000251105, SRP72, ENSG00000289393, RPL17P20, IGFBP7, AC111197.1, LINC02380, AC093857.1, TMPRSS11D, LOC642474, UGT2B11-AS1, ENSG00000249763, STATH, CSN3, GC, PPBPP1, ENSG00000287037, PARM1-AS1, CDKL2, FAM47E,
FAM47E-STBD1, SHROOM3, AC107072.1, CNOT6L, PRDM8, PRKG2, RASGEF1B, HNRNPD, ENSG00000272677, RPL7AP26, LINC00575, ENSG00000213608, C4orf36, ENSG00000284968, RPL31P24, RNU6-1298P, RNU6-112P, PYURF, PIGY, PIGY-DT, FAM13A, MMRN1, AC004054.1, KRT19P6, BMPR1B,
ADH5, LOC100507053, DAPP1, H2AZ1, ENSG00000245322, PPP3CA-DT, AC004053.1, GAR1, GAR1-DT, EGF, TOX4P1, RPL23AP94, ZGRF1, LARP7, AC093879.2, ENSG00000196656, CAMK2D, LOC105377378, ACTN4P1, ENSG00000291201, SYNPO2, EXOSC9, BLTP1, LOC124900775, ANKRD50,
LINC03140, R3HDM2P1, ENSG00000250341, LINC02511, ELF2, AC112236.2, SCOC, ANAPC10, ABCE1, ENSG00000285713, LINC02266, LOC105377480, RN7SL446P, TMEM154, ENSG00000288637, ENSG00000250771, MTND2P33, MTND1P22, GASK1B, KLHL2, MSMO1, TLL1, AC079349.1, RNU6-1336P, RPL9P16,
SH3RF1, LINC02174, GALNTL6, GALNT7-DT, ENSG00000286039, HAND2, HAND2-AS1, LOC105377543, AC012055.1, ASB5, WWC2, WWC2-AS2, RNU6-335P, ENSG00000213332, COPS3P1, ENSG00000250666, AHRR, ENSG00000287486, IRX4, ENSG00000249116, ICE1, ICE1-DT, AC025174.1, LINC02226, MIR4458HG,
AC091965.1, LOC100419318, ENSG00000280449, ENSG00000280017, MIR887, MARCHF11-AS1, RPL36AP21, AC106744.2, CDH18, ENSG00000286961, AC022447.2, SUB1, AC025754.1, DNAJC21, MIR580, RANBP3L, AIG1P1, PTGER4, RPL37, FBXO4, RNU6-480P, AC022431.1, LOC100288510, ENSG00000250961, LOC101928505,
AC008852.1, PART1, ENSG00000273701, ENSG00000275634, AC008877.1, DIMT1, ENSG00000269961, AK6, RAD17, TAF9, MAP1B, RNU6-658P, RNU7-175P, ENSG00000249829, ENSG00000250330, SCARNA18, ENSG00000251585, ENSG00000289462, ENSG00000245526, ADGRV1, AC026780.2, ARB2A, FAM81B, ENSG00000251513, PSME2P1,
PAM, RN7SKP122, RNU6-482P, ENSG00000250045, LOC124901051, AC114311.1, PRR16, SNCAIP, ENSG00000272139, ENSG00000248752, ENSG00000249950, PHAX, CSF2, RAD50, SHROOM1, ATP6V0E1P1, ENSG00000279691, CDKL3, TXNDC15, PITX1-AS1, HNRNPA0, MYOT, CDC25C, SLC23A1, H3P25,
AC113361.1, EIF4EBP3, TMCO6, PCDHGA7, PCDHGA12, GRXCR2, LARS1, ENSG00000253865, TCOF1, CD74, RPS14, NDST1, DCTN4, GM2A, G3BP1, LOC100652758, GRIA1, ITK, ENSG00000249738, ENSG00000253512, AC008708.1, ENSG00000248222, ENSG00000279752, C5orf58, ENSG00000253348
